Pathway: nizatidine pharmacodynamics pathway
Species: Rattus norvegicus
Database: Rat Genome Database Pathway Ontology annotations
Description: The pathway of nizatidine-target interaction and of the biochemical or physiological responses to drug. The drug is a histamine H2 receptor specific antagonist used for the treatment of various acid disorders. Genetic variations can cause differences in the response of the organism to the drug.
Identifier: PW:0001906
Parent terms: is a nizatidine drug pathway
Evidence codes: ISO sequence orthology

Genes annotated directly: ISO from SMPDB (11):
Atp4a, Atp4b, Ca1, Cckbr, Chrm3, Clic2, Gast, Hrh2, Slc26a3, Sst, Sstr4
